Organism: Homo sapiens
Source: DoRothEA, low-confidence levels D and E
Confidence scale: A (highest, curated) to E (lowest, predicted from motifs or co-expression)

Confidence E, negative mode of regulation (1):
HMGA2

Confidence E, positive mode of regulation (528):
ABCA12 ADAP1 AGO3 AHCYL1 AHCYL2 ALCAM ALKBH3 ALPL AMMECR1 ANAPC15 ANKRD36 ANKRD36B ANKRD49 ANKRD7 AP2S1 APOD APTX ARAF ARAP3 ARFGEF1 ARFGEF2 ARHGEF10L ARHGEF38 ARID4B ARMC12
ASB4 ASB7 ASB8 ASCL2 ATF3 ATP8B2 ATXN2 B3GNT2 B4GALNT3 BAZ2B BBS10 BLVRB BMPR1B BRAP BRINP2 BROX BTAF1 BTN2A1 C10orf53 C14orf180 C16orf82 C17orf78 C18orf21 C21orf91 C2orf81
C3orf38 C9 C9orf72 CACNA1A CACNA1C CACNB3 CAGE1 CALB1 CALD1 CAPRIN2 CARD9 CASP4 CASP5 CATSPERQ CBLL1 CCDC141 CCDC172 CCDC174 CCDC181 CCDC59 CCNDBP1 CD48 CD53 CD83 CDC50B
CDC5L CDK14 CDK2AP1 CDKAL1 CDKN2AIP CELF1 CELF6 CELSR3 CEP128 CEP57L1 CEP83 CEP85L CFAP36 CFAP65 CHD9 CHIC2 CHMP1B CHRDL1 CHRNB2 CHRNB4 CIMAP1B CIMAP3 CIRSR CLASP1 CLDN14
CLDN24 CLLU1 CLPX COIL COQ8A CPO CPSF4L CPXM1 CREB1 CRIPTO CRNKL1 CSNK1D CWC22 CWF19L1 CXCL2 CYRIA CYTIP DAZAP2 DCHS2 DCLRE1A DCX DEFB121 DENND1B DIXDC1 DMD
DMGDH DNAH5 DPF3 DSCAM DYSF EAPP EFCAB11 EIF4A2 ELMO2 ELOA ENTPD5 EPC1 ERF ERLN ERP44 ERVMER34-1 ESCO1 ESR1 ESRRA EVC2 EXO1 FAM114A1 FAM120B FBF1 FBXL17
FBXL3 FBXO25 FBXO38 FBXO7 FCRL6 FGD4 FHDC1 FMO1 FRMPD1 GABRA1 GAP43 GATA3 GCNT3 GDNF GGN GGNBP2 GH2 GIGYF2 GMPR2 GNAI2 GP5 GPI GPSM1 GRM7 GSN
GTF2B GTSE1 H2AC11 H2AC25 H2BC26 H4C9 HDAC1 HDAC2 HELQ HERPUD2 HEXA HEXIM1 HID1 HIGD2A HOXB4 HS6ST2 HSD17B11 HSP90AA1 HSPH1 HYAL4 IDI2 IFT22 IFT57 IGBP1 IGDCC3
IL11 IL16 IL36A ING3 INKA2 INSRR INVS IQSEC1 ITGB2 JPH4 KANK1 KANSL2 KASH5 KCNN3 KCTD18 KDM3A KDM3B KIAA0825 KIAA1143 KIAA1755 KIF20B KLF17 KLHL3 KLRC1 KREMEN1
KRT20 KRT37 KRT83 KRTAP13-2 KRTAP21-1 KRTAP22-1 KTI12 L3MBTL1 LATS2 LCE3E LCN9 LIMCH1 LMO3 LPAR4 LRRC23 LRRC49 LRRC8A LSAMP LY9 LYPD2 LYPD6B LYRM2 MANF MAP3K15 MAP3K7CL
MARVELD2 MAST2 MBD5 MCM7 MECOM MEIOB METTL14 MFAP4 MGA MGAM2 MIA MICAL3 MICB MKRN1 MNMIP1 MOGS MPDZ MPO MPP2 MS4A6A MSL1 MTUS1 MYH6 MYO15A MYO16
NAA40 NADK NADK2 NCKAP5 NCKAP5L NCOA5 NDOR1 NEDD1 NFATC3 NFIA NFYB NHLRC2 NKAPD1 NOA1 NOP16 NOX4 NPY4R NRSN1 NRXN1 NT5C1A NTPCR NUP37 OARD1 OBI1 OR10T2
OR13C9 OR2F1 OR4D10 OR4X1 OR51E2 OR8H3 OSR1 P4HA1 PARP6 PCBP2 PCDHA1 PCNX2 PCYT1A PDE1A PDE4D PDE8A PDK4 PF4 PGAM4 PHLDB2 PIGC PIK3C3 PIK3IP1 PITPNA PITPNM3
PKN2 PLA2G1B PNLIPRP2 POF1B POGK POGLUT1 POLR3C POLR3GL POU5F2 PPME1 PRDX4 PRPF19 PRRC2B PSAP PTH2R PTPA PTPRE PTPRO PTPRR PWWP2A PZP QPCT RAB23 RANBP3 RASAL1
RASGRP3 RBBP8 RBL1 RCAN1 REG4 REM2 REST RIPK1 RIPK3 RNF31 RSBN1 RSBN1L RSF1 RUBCN RUNX1 SCN7A SDC2 SDCBP2 SEC14L1 SEC16A SERINC3 SETMAR SFXN5 SIGLECL1 SIRT1
SLC16A5 SLC17A8 SLC22A5 SLC38A1 SLC4A1 SLC4A2 SLC5A7 SLC6A2 SLU7 SMAD4 SMARCD3 SMARCE1 SNCAIP SNRNP200 SNRPB2 SNW1 SOFU1 SOX10 SPACA6 SPATA46 SPEG SPMIP4 SPTB SPTBN4 SRPK2
SRSF8 SSH3 STMN1 STRIP1 STYXL2 SVIL SYF2 SYN3 SZT2 TADA2B TANC1 TAS2R7 TBCE TBX20 TCF21 TCP11L2 TDP1 TDP2 TENT5B TFEC THEM5 THEMIS THPO THUMPD1 THYN1
TIGD6 TIMP2 TLK2 TLR9 TMA16 TMC5 TMED5 TMEM174 TMEM192 TMEM239 TMEM31 TNRC6A TNS1 TOP3A TOR1AIP1 TREX1 TRIM28 TRIM4 TRIM77 TRPM3 TSKU TTC19 TTF1 TTLL7 TTYH1
UBN1 UGT3A1 UPB1 USP1 USP54 UTP23 UTY UVRAG VASH2 VPS11 VWA5A WBP4 WDFY3 WDR12 WWP1 ZBTB18 ZBTB6 ZFP3 ZIK1 ZKSCAN5 ZKSCAN8 ZMYND8 ZNF112 ZNF117 ZNF132
ZNF134 ZNF136 ZNF14 ZNF140 ZNF155 ZNF16 ZNF175 ZNF180 ZNF197 ZNF200 ZNF225 ZNF230 ZNF256 ZNF264 ZNF268 ZNF280A ZNF3 ZNF317 ZNF33A ZNF383 ZNF416 ZNF419 ZNF426 ZNF432 ZNF45
ZNF461 ZNF480 ZNF502 ZNF507 ZNF568 ZNF570 ZNF585B ZNF613 ZNF614 ZNF615 ZNF620 ZNF627 ZNF658 ZNF680 ZNF7 ZNF701 ZNF740 ZNF75A ZNF766 ZNF773 ZNF776 ZNF813 ZNF829 ZNF845 ZNHIT3
ZSCAN12 ZSCAN25 ZSCAN29

Transcription factor: ZNF350 (zinc finger protein 350)
